# basal part of cell

Organism: Danio rerio
Source: Gene Ontology annotations
Aspect: cellular component
Evidence codes: IEA electronic annotation

The region of a cell situated near the base. For example, in a polarized epithelial cell, the basal surface rests on the basal lamina that separates the epithelium from other tissue.

Genes annotated directly (2):
- kcnq1.1 (potassium voltage-gated channel subfamily Q member 1, tandem duplicate 1): located in, IEA
- kcnq1.2 (potassium voltage-gated channel, KQT-like subfamily, member 1.2): located in, IEA

Further genes annotated to more specific terms (103):
abcc10, abcc12, abcc3, abcc4, abcc6a, abcc6b.2, alpk2, anxa1a, aqp10b, aqp4, bsg, bsnd, c5ar1, cd44a, cd44b, cftr, clasp2, cse1l, ctbp2l, cxadr, dlg1a, dlg1b, dstyk, epcam, erbb3a,
erbin, gper1, lin7a, lin7b, llgl1, lrrc7, nod1, oatx, otofa, otofb, palm1a, palm1b, pdzd11, phldb1a, phldb2b, pkd2, plpp3, rhbg, scrib, si:ch1073-513e17.1, si:ch211-132f19.7, si:ch73-383l1.1, si:dkey-118k5.3, si:dkey-202g17.3, si:dkey-206f10.1,
slc10a1, slc12a2, slc16a10, slc16a12a, slc16a12b, slc16a1b, slc16a3a, slc16a5a, slc16a6a, slc16a6b, slc16a7, slc16a8, slc17a5, slc19a1, slc22a6l, slc22a7b.3, slc29a1b, slc29a2, slc29a4a, slc2a1b, slc2a3a, slc31a1, slc39a14, slc39a5, slc3a2a,
slc40a1, slc41a1, slc43a2b, slc46a1, slc4a10a, slc4a10b, slc4a2a, slc4a4a, slc4a4b, slc4a5a, slc4a5b, slc4a7, slc4a8, slc51a, slc5a3a, slc5a3b, slc7a8a, slc7a8b, slc9a1a, slco1d1, slco1f2, slco1f4, slco3a1a, slco3a1b, slco5a1a,
tomt, wu:fb13g09, zgc:165507

Identifier: GO:0045178
Parent terms: is a cellular anatomical structure
Child terms with annotated genes: basal plasma membrane (102); basal cortex (3)
